PCP4
Homo sapiens, Harmonizome dataset Pathway Commons Protein-Protein Interactions

Purkinje cell protein 4.  (NCBI Entrez Gene Database, 5121)

Link: http://www.ncbi.nlm.nih.gov/gene/5121
Set type: interacting protein
Association: protein-protein associations from low-throughput or high-throughput protein-protein interaction data
Measurement: association by data aggregation

Genes (167):
ACTB, ALB, ALDOA, ANGPT2, ANKAR, ANXA2, ASPH, ATP1A1, ATP5F1A, ATP6V1G2, BOLA2, BPNT1, CAB39, CALB1, CALCOCO2, CALM1, CALU, CDIPT, CEP290, CKB, CKM, CKMT1A, CNTNAP2, CPLX1, CRISPLD2,
DCD, DDAH1, DNAJA1, DNM1, DPYSL2, DRC4, DSG1, DSP, DTD1, DYNLL1, ECH1, EEF1A1, EIF5A, EMD, ENO3, ERC2, EXOC1, EXOC4, FAR1, FBXO2, FH, FLG2, FLNA, FLNC, FSCN1,
FYCO1, GAPDH, GDI1, GDI2, GEMIN2, GEMIN4, GNAI1, GPC4, GRB10, GSTM1, GUK1, HADHA, HADHB, HBA2, HIRIP3, HNRNPA2B1, HNRNPF, HRNR, HSP90AA1, HSPA5, HSPA6, HSPA8, HSPA9, HSPB1, IGHG1,
IQCB1, IQGAP3, ITGA11, LDHAL6A, LOX, LPCAT2, LTN1, MAG, MAP1B, MAPRE1, MDH1, MRPL16, MSR1, MYH9, MYO1C, NAP1L1, NEFM, NUDT3, NUP188, OXCT1, PAFAH1B1, PCP4L1, PEA15, PEBP1, PFDN2,
PGAM1, PGD, PGK1, POT1, PPP3R1, PRDX1, PRKDC, PSMA1, PSMA2, PSMA3, PSMA4, PSMA5, PSMA6, PSMA7, PSMB1, PSMB2, PSMB3, PSMB5, PSMB6, PSMB7, PTPN11, QDPR, RAB14, RAB1A, RAB35,
RAB3C, RCN2, RNH1, RRBP1, SEC16A, SERPINH1, SGPL1, SH3BGRL2, SKP1, SLC25A3, SLC5A3, SMN2, SPATA24, SQOR, STXBP1, SVOPL, SYN2, TERF1, TERF2IP, THBS1, TPI1, TRIM21, TUBA1A, TUBA1B, TUBA1C,
TUBA4A, TUBA4B, TUBB, TUBB2A, TUBB3, TUBB4B, TUBB6, TUBB8, TWF2, UBE2K, UBE2V1, UBE3B, UCHL1, VAMP2, XPOT, YBX1, YWHAB
